# hypogonadotropic hypogonadism 16 with or without anosmia

Organism: Homo sapiens
Source: Rat Genome Database disease ontology annotations
Evidence codes: IAGP association of genotype and phenotype

A hypogonadotropic hypogonadism that has material basis in mutation in the SEMA3A gene on chromosome 7, sometimes in association with mutations in other genes.

Genes annotated directly (1):
- SEMA3A (semaphorin 3A): IAGP from ClinVar; IAGP from OMIM; IAGP from ClinVar PMID:22927827; 8 more

Identifier: DOID:0090080
Synonyms: HH16; SEMA3A-RELATED CONDITION
Parent terms: is a autosomal dominant disease; is a hypogonadotropic hypogonadism; is a Olfaction Disorders
